Organism: Homo sapiens
Source: Harmonizome dataset Allen Brain Atlas Adult Human Brain Tissue Gene Expression Profiles
Set type: tissue
Association: gene-tissue associations by differential expression of gene across tissues
Measurement: gene expression by microarray

High expression (1641):
FOXB1, THAP6, NELFCD, CNPY4, SERPINF2, ODF4, DGAT1, ARMS2, ERVW-1, ARHGEF33, ZNF546, CALML6, PLAGL2, UBE2I, ANKRD13B, ROR1, PRR3, ZNF747, ZKSCAN4, RBM38, LOC644083, ZNF296, CEP76, KLHL30, OR1I1,
SYCN, GTF3C1, ATP2A3, CEL, NRTN, GNG13, LOC727916, FLJ33534, SCNN1D, GUSB, SAC3D1, SPRR4, DCAF8L1, KLHL29, CLUHP3, GJA5, KLK8, AARS2, SYCP1, C4BPA, IRF2BP1, NFKBIL1, HMCN2, ANP32A-IT1, FOXH1,
CREB3L4, LOC100129478, LOC100130285, NFX1, BTBD17, ZNF473, MUC5AC, PLCH2, DPF3, CYP2A13, GRID2, COMMD5, C4BPB, MAP4K1, TSGA13, ZNF774, LOC338667, SLC26A1, IQSEC3, FAM131B, SYNDIG1, CTRC, FBXL8, DND1P2, SAMD10,
CXCR2P1, IGLL1, PAX5, SSU72L6, PELP1, GBGT1, MMP9, EPHB3, PRR11, COL4A2, SECTM1, KIF18B, SPRR1A, TMEM145, SCX, ZNF230, FASN, APOBR, KCTD5, PRSS22, CCDC120, ZFTA, ZNF696, LARP1BP1, RPRD1B,
MCM3AP-AS1, FXYD2, ANKRD53, PLEKHG6, DNAJC17, PGLYRP2, LALBA, GGT6, CYP1A2, CHD8, TENT5B, ARID3A, MMP21, ACTL9, HYLS1, LEFTY2, MZF1, CELA2B, LINC00442, KRT39, SLC1A5, LDLR, ATF6B, PLVAP, OR8S1,
BIRC6, GLI1, TNFRSF18, ALDH3B2, KDM4B, AMH, SPNS2, LOC100128816, LZTR1, STK11IP, TSEN54, SH2D6, THAP7, AQP7, H2AC4, CBY3, REEP2, FUT6, SOX15, CDK16, SKOR1, PRAC1, GGA3, HDAC10, ISM2,
STAG3L1, IBA57, WFIKKN1, TEKTIP1, SLC13A2, MIS18A, KIR3DL3, CDH23, EXOSC10, HOMER3, AMELY, GRAMD1A, PCSK9, KRTAP10-1, BICD1, LPCAT4, DHDDS, THTPA, ZNF324, CES3, LGALS3, CUTALP, TLR9, NRK, HELLS,
PRR15L, FAM222A-AS1, MSRA, TREX2, VARS2, WDR25, ZNF841, SPTB, IGFALS, BRAT1, PSPN, GAL3ST3, FASTK, SRPK3, SNRNP35, AJUBA, OR1E2, CLN6, BCORL1, SYNGR1, DAB1, PLA2G2C, OR5A2, SPDYE2, SARM1,
SEBOX, SLC2A8, COL4A1, EHD1, PRG3, ASPSCR1, CYB561D1, SUPT6H, CLEC11A, RETREG3, EPHA1, CAMK2N2, ELOVL3, CPN1, ZNF526, CHST12, AKT2, CDKN2A, SPPL2B, PKN3, ACAP3, SLC35G4, DTX1, TRIM46, KCND3,
YJU2, CRTC1, LINC01565, ZNF586, ESPN, CEP250, SETD1B, PLEKHH3, DGCR8, ARHGEF25, ANO8, TEPSIN, CCDC142, LGALS12, TFAP2A, MC1R, LCE2C, HAUS5, BNIPL, SPTBN4, KRTAP6-2, LOC100128361, HOGA1, PRSS33, SLC5A5,
ZNF653, UBE2C, LINC02078, WFDC1, FAAP100, KIAA0087, KLC4, LINC00619, DMPK, LOC730183, P3H3, FUT1, C10orf95, KCTD14, FAM25C, ERH, RYR1, PROCA1, LOC729458, ITGA2B, RHBG, LIN37, TTTY14, GFRA3, MRPS34,
RASGEF1C, LOC439933, HCAR2, CELA1, ZNF426, TNRC18, C12orf56, TSC1, TELO2, CARS2, LRRC37A4P, KLC2, SSPOP, SURF2, MAST1, ZNF468, PIP5K1C, KLHL17, COLEC11, TOR2A, HNRNPA1P35, EEF1DP3, UNK, PMS2P9, RARS2,
PTX3, RMC1, NRG2, PKD1P1, TAPBP, ACSBG2, PCDHGC3, SPRR3, LIM2, MGRN1, TONSL, DEDD2, ZNF576, TBC1D3P5, ARID3C, UNC45A, AFAP1, MTBP, XKR7, SLC7A5P2, CCDC57, EDC4, SCP2D1-AS1, ZNF416, ZNF133,
CCDC183, MAPK7, RANBP3, OR10H1, NSUN5P2, GPR107, NXT1, CLUH, PPIP5K1, ALS2CL, B4GALNT2, FADS6, ZNF335, RHOT2, MTA1, CNNM4, PLPP7, LCN8, ZNF821, KRTAP5-11, POLQ, MIGA2, PYGB, GATA4, TNIP3,
SMARCC2, ZBTB22, KLHL18, MAPKBP1, DPP9, MYO19, RPL8, P2RY11, NYAP1, JRK, APOA5, PRR12, SYNGR4, FOSL1, PGBD3, SLC36A1, FAT2, ITPRIPL1, SEMA6C, KCTD11, XAB2, TRAK1, RPRD2, TMPRSS7, MAMDC4,
ZNF552, CDHR5, OBSCN, BRICD5, NKX2-6, SMG1P7, MAP3K3, SPATA7, GPR173, ARMC7, MFSD2B, LOC100287728, LRWD1, RFX7, SCAP, RLN3, HECTD4, DEFB4A, MTSS1, KLF1, KCNK12, C16orf90, CAMSAP3, LCAT, SLC13A4,
FANCG, MGARP, CPSF1, MOGS, DISP2, EEF1A2, SMTN, MAGEA8, SIRAL2, WDR18, PCK2, BAHCC1, CTRL, MLXIP, APOO, NUCLEOLIN, SORBS3, ZNF687, PCP2, CBFA2T3, TOB2P1, MYH14, ALKBH7, PRECSIT, TMEM105,
SELENOO, ZNF677, LCE1F, PRLH, CRHR1, BCAR1, ZNF544, KCTD2, CARD17P, TMEM266, DELE1, GRM6, HSPB2, SLC1A6, NAA40, LOC199882, ZCCHC3, GEMIN7, PTCH2, APOL5, GRM4, LRRC30, BIVM, NKAIN1, KIAA1614,
G6PD, TRIM26, ASMTL-AS1, FPGS, PPP4C, U2AF2, TEX13B, PVRIG, TAS2R31, PRDM10, FAM131C, ADAMTS13, ATRIP, ALDOC, FLJ20712, PGM5, DBP, FRMD8, CRTC2, CASP16P, C8orf58, FXYD3, ZNF154, H1-3, PIAS4,
PPIEL, OR13A1, NPIPB8, TEX10, GPSM1, LAX1, NUP85, ZNF347, OPN1SW, CTBP2P5, MEX3C, CA8, CDC7, C11orf86, INSM1, RNASE2CP, MMP24, RNF43, CDON, ZNF772, MAN2C1, TMEM51, CDH22, PRSS21, SDR39U1,
TRRAP, MYO1C, VTN, MSTN, ELOB, TLCD3A, NCR3, SNED1, CDAN1, PHKA2, LHX1, PORCN, NUP62, ACTR5, CCDC134, EPS8L2, ITIH4, RNPEPL1, ZNF48, RRAD, ZNF446, GJA10, KCNK4, LCN9, C1orf35,
FAM180A, RCE1, OMP, DAND5, LINC01114, DEFB130A, PARL, MED25, HCFC1, TINAGL1, CLCNKB, CARD16, APC2, RPL13P5, C20orf181, ZNF534, DOT1L, IGDCC3, ZNF551, POLL, ASGR1, GIGYF1, GRIN2C, MTCL2, MLXIPL,
SFXN2, NFKB1, GCK, MORN1, RASIP1, MGAT1, EPB41, COL6A1, CIZ1, ATG2A, LY6G5B, BGLAP, FRY, NACA, EN2, CLMP, BARHL1, CHAD, SCT, ELAVL3, BMS1P20, ZNF581, N4BP1, ALOXE3, CA9,
BBC3, TRABD2B, HIVEP3, C1orf159, PXN, MFN1, LOC391322, SMPDL3B, KNG1, ABHD17AP3, NAB2, CREB3L1, ZNF814, SPTBN2, PKMYT1, NR2E3, SPDYE1, NUP188, LINC02210, PNPLA2, CELF4, INAFM1, ADAMTS2, CA1, NPRL3,
PKD1, CHTF18, FAM226A, C19orf48P, RNF170, LOC100288315, SPATA31G1, STK17B, ZNF395, CLK2P1, IFNA4, ZSWIM3, MGA, OR13J1, ORAI3, NKIRAS2, RBP2, ACAD9, PGM5-AS1, PRSS50, TAS2R46, OR6Q1, TSPO2, RAB37, ZC3H4,
IQCN, ATXN2L, SLC52A2, IGF2BP1, STX5, GRAMD1B, LINC00205, VESTAR, DGCR5, UBASH3B, LENG9, PPOX, C3orf18, DYNLT2, KIRREL3-AS3, NLRP6, PRRT4, CAMP, DLST, TMED9, MOCOS, REPIN1, KCNQ4, PPM1D, ATN1,
KPTN, CEP131, GPRC5C, PRSS3P2, DCP1A, NPIPB5, REC8, DAB2IP, CDC34, CCDC116, SRRM3, LRIT2, SHMT2, USF1, SCNN1G, CES2, DPM3, NYNRIN, PLD2, STK11, OBSL1, POU2F2, DYRK1B, GLYCTK, IFNLR1,
ZNF620, WDR90, NPSA, PRKCZ, EMD, NRDE2, NRIP2, RNF40, SLC5A10, WHR1, RPL13AP6, SLX4, SLC37A4, PATL1, UBXN7, DPEP1, ZNF500, HKDC1, TMEM61, RBM10, KHNYN, EEF2, POLD1, LYZL6, PGK2,
COQ8B, URGCP, CRYBG2, PANX2, HID1, CARD19, DUBR, CCDC28B, PRKRIP1, IDUA, CLDN9, HSD17B1, GPR35, TTTY15, DPRX, HPX-2, EPOR, ZNF442, ZNF548, GALNT9, CCNJL, DTX3, LY6G6C, CDH24, CD209,
TTTY10, LOC100132261, USP49, ATP7B, ADAT3, AXIN1, GRM1, ZNF767P, NAIF1, MAP3K12, ABCB9, MTMR14, ZNF7, TIGD5, KRT38, ZNF454, ZBTB5, BTNL2, CBLN3, TAS2R20, LOC100130093, LOC644135, NPDC1, FGL2, RABL6,
SPANXN5, TTTY6B, VN1R1, CCR9, SOCS1, ALG6, MAVS, NPFFR1, TAB1, PDXDC2P, UBALD1, KASH5, LOC441528, TPCN2, PPP1R17, CDK5RAP3, OR6N2, METTL22, KRT24, GYS1, TMPRSS12, PEX6, ACAP1, WASH3P, LURAP1,
MAU2, GATAD2B, FKBPL, FOXN3-AS1, SPRED3, ABCC11, UCP3, RPH3AL, PARD6A, SHARPIN, PPP1R35, KLC3, KDM5C, SRCAP, TAS2R43, NR2C2AP, SHF, TBC1D16, LINC00597, ACY1, WNK2, SLC26A10P, ABL2, LOC100287525, PLCXD1,
LY6S-AS1, EPHB1, HROB, SBF1P1, TOP3A, ABLIM3, ZNF702P, PDE9A, ZNF672, LINC00938, DOK7, EYA3, GGT7, PRSS42P, TRIB3, KCNJ15, SP9, TAF1C, KCNC1, INTS15, MEN1, SFRP5, FLJ42627, BCL9L, GADD45G,
H1-0, PCIF1, SHANK3, PAX6, ACCSL, MED18, WIPI1, TAF15, AMHR2, CDH18, ATG4A, TMEM253, IL17C, TRIM3, SLC45A1, C9orf50, ZNF408, AQP3, PRSS45P, STRC, LRRC45, SRGAP3, PIGZ, LRIT1, ZNF460,
MB21D2, MIER3, OGA, ZNF782, TLX1NB, RBFOX2, LINC01556, ESRP2, INTS8, CBX8, TIMP1, KLK12, ZNF136, EXOSC6, INO80E, CELSR3, ADORA2A-AS1, EMC9, SPDYE2B, UNCX, YPEL4, PRR35, SOX12, KLHL26, SIGLEC7,
HFE, LOC202181, RPL13AP5, PDE3A, SPAG5, SPACA6, ZNF256, CMTM7, NSUN5, SNHG1, RPS15, DUSP5, SEPTIN9, DGKD, SOCS7, CACNA1G, P3H1, CLDN3, WDFY3, GDPD3, PHOSPHO2, NRXN2, CLPP, TIMP4, CTSG,
INCENP, SLC6A5, MCM5, DNASE1L2, IGSF9B, POLR2F, DNAH11, TMPRSS9, DCUN1D3, MARCO, SF3A2, UPK3B, C20orf204, ZNF322P1, OR6N1, MBD6, LENG8, MORC2-AS1, B3GNT3, PCDHGC4, THPO, COL5A1, ETV2, ZNF333, CENPT,
NME6, RPL29, FBF1, C11orf52, RASSF7, TARBP2, H2AC25, VWA5B2, CLVS2, EXO5, CD300LB, CPSF4, RIN1, NPFF, CDH15, FGD1, SULT1A1, STRA13, NR2F6, HNRNPU, ZG16B, CAD, SRGAP2, IGLON5, ZNF550,
PPP6R2, COLGALT1, CSAD, UNC5B, DCXR, CADM3, TRIM13, HSD11B2, ZNF398, TMEM229B, WDSUB1, PTOV1, RDH13, NINL, PHETA1, SLC36A3, NR2C2, GAK, BRF1, MOSPD3, ZNF444, TENM1, RNF152, RNF31, THAP3,
MMP23A, CNTN6, HDAC3, ZNF264, KLF13, CEACAM19, C10orf53, THRSP, NHLRC4, SNAPC4, SLCO6A1, RPS6KA1, LOC730153, CD300LD-AS1, TSPAN18, TYK2, PHRF1, TEX38, NPIPA3, ZNF704, RBL1, TPRN, ADRM1, BEND7, ZNF414,
AP2A2, PTK7, ATP1A1, LGR6, ZNF132, CNOT3, AFAP1L2, FAM76B, GABRD, PDE3B, HES7, NMUR1, FAM220A, TAP2, LOC100129917, AANAT, SLC22A5, EIF3LP3, SEMA4G, SFRP1, RBFOX3, STH, WFDC5, FBXO27, ATAD3A,
ZNF318, DXO, PTPN2, WASH2P, FOXN1, GRXCR2, CD1B, LZTS3, CECR2, HNRNPUL1, CACNG2, TSC2, LGALSL, ZNF787, RAI2, ZNF600, PIK3R5, TPTE2P1, UCA1, PUS7, LIN28A, ARHGAP9, POLR1G, ZNF557, IMMP1L,
COL11A2, ARHGAP4, CCL27, FAM167B, LOC645752, DPPA5, CCL16, SULT1A2, DCAF15, PDCD11, ZBTB46, FOXO3, SLC26A6, TRPV1, GFOD2, ADAMTS5, ARID3B, ZNF385D, SPINK6, EXOSC1, PAX2, ZNF689, BRCC3, CTNNBIP1, VGLL2,
RMP64, HEXD, TRIM39, FCRL5, NHERF1, RNF207, MST1R, SMC1A, LINC00324, SNAPC2, PURB, GFRA4, HEATR4, ZNF668, MPHOSPH9, FBXW12, KRTAP20-2, LIMA1, CACNA1A, TEP1, CCDC88B, FCSK, NKX6-3, FXR2, KMT5C,
BDH1, KDM5D, RNF144A, SKI, CLCF1, SLC9A3-OT1, PARPBP, ORM2, RCOR2, METRNL, NOP14, VSX1, PPARGC1B, TRABD, ILDR1, SPSB2, PIP5KL1, CACNA1B, SPEM2, ANKK1, ALDH1A2, CCDC22, IL16, SLC38A10, KRI1,
MSX2P1, ZNF524, MAP2K6, PRPF8, FATE1, PPP2R5B, ATP1A4, KBTBD7, MED26, PRR14, GPS1, TULP2, NSFP1, CYB5A, CLSTN3, GNA11, LGALS13, SP6, C16orf86, CSNK2B, LCE2D, TAS2R14, HGFAC, H2AB2, IRF1,
TLCD3B, SLC22A14, DSCR4, TIRAP, SULT1A4, CCDC154, LONRF3, BARHL2, RNF122, BICD2, MBD3, OR2T4, ZNF773, ALOX5, SSH3, GTF2H4, ZNF778, LOC346329, ZNF536, SEC31B, ZIC5, HR, SYTL1, GRWD1, CXXC5,
MARCHF9, TOP6BL, WDR97, ZNF142, MRS2, ZNF555, SZT2, NPR2, LOC100129831, PITX3, CARMIL3, KRABD3, SLC22A31, IFRD2, NCK2, LCN6, LMF2, PRSS1, LOC100132644, ZNF611, CHST4, SAMD14, ZNF445, ZNF700, FGFR1,
RNF212, SCMH1, CPTP, SETD6, PAXX, ELMOD3, CDK2, NUP155, SMYD4, ACVR2B, USP20, FOXJ3, OSGEP, AOC2, HGS, ANK1, STARD7-AS1, DCD, SEPTIN12, KRT33B, PCDHB15, LRP1, FYB2, MGAT3, ZNF784,
SCGB2B2, OR2Z1, CCDC12, CLDN18, CSDC2, ZNF90, GOSR1, JARID2, EGF, PHC2, USP45, XKR6, CREBBP, GGA1, NPY4R, TUBB4A, OR4D6, TUBGCP6, ST14, CCHCR1, SCRN2, CCDC66, CHRND, GALNT5, SPACA1,
FLCN, PGAM2, SHMT1, LTB, PCDHGA11, C1QTNF2, GTF3C2, LINC02908, ATG4D, COG4, USH1G, RPL36, PLEKHG5, WDCP, TIAM1, ATP4A, NSD1, DCAF16, LOXL2, SCUBE2, MAP3K4, VIL1, INHA, RTN4R, MC3R,
TBX21, E4F1, SLC41A1, NEURL3, DKFZp434L192, ACP7, SMIM22, SBF1, DCP2, PRAG1, DHX30, TRIM74, MSMP, PTGR3, SLAMF9, GCHFR, OR2T27, ADAMTS18, EIF3G, BOC, FBXW4, RACK1, NFYC, PAXIP1, MCF2L,
SUN5, KRTAP10-2, LOC155060, NEK8, COL27A1, ST20-AS1, CACNA2D2, ZFTRAF1, TRIM62, FAM3D, MAB21L4, EZHIP, PRSS2, SSH1, APBB3, PPFIA4, FOXA3, MVB12A, DNAJB12, ITPR1, TMIGD2, DVL3, ABCC10, LBX2-AS1, TRPM3,
ZNRF2, TGFB1I1, PDK2, SEL1L3, ZGLP1, AAR2, MXD4, FBXL6, NUAK2, OSBPL7, RBM12, SSU72, BACH2, CASQ2, WASHC2A, TRIP13, NPIPB4, HDAC8, TMEM174, CSAG3, ST6GALNAC4, DEFB1, TMPRSS15, ATP8B2, MASP2,
CCDC61, VCX3A, DUS3L, ANKS1A, OVCA2, POU5F2, THOP1, LOC171391, CUX1, NR1D1, OASL, ZNF76, ABLIM1, ZBTB7B, ZNF263, ADAM11, NR6A1, GRK4, MICAL1, POM121L1P, MAD2L2, MATCAP1, FAAH2, ICMT-DT, USP22,
MCRIP2, RAE1, MYCBPAP, SNRNP70, WTIP, PDRG1, COL6A2, TRIM68, MATCAP2, UPK3A, ZMIZ1, CCDC97, SSNA1, ELL, UBA1, HLA-DPB2, UNC80, EIF3L, LINC00921, POU2F3, POMGNT2, RRM2, PGM2, KDF1, LOC440311,
EIF4ENIF1, TSPAN4, TOR1B, RBP5, KRT8, ANKH, RGS11, MIEF2, CICP26, INSR, CDK9, MAB21L1, RPUSD3, ZNF177, SPIRE1, ASB15, NRXN3, RNASEH2A, FBXO31, INE1, PAFAH1B3, DACT1, TBC1D22B, CAPN10, TANGO6,
AMT, KMT2B, RAVER2, IRF2BPL, AGAP4, TNFRSF6B, POPDC2, ASB9, GOLT1A, SRRM2, TAF1L, SP4, SPMIP3, NDUFB2-AS1, ZBTB48, GPAT4, RPL27, PIP5K1P1, FAM110B, SNAI1, LOC646938, ZSWIM5, TCF23, MINDY2, MFHAS1,
ZCCHC14, CSNK1G2, RAD52, LOC392264, UBN1, ITFG2, ZNF219, ZIC4, ANO7, MOGAT3, TPX2, NSD3, TMEM102, CYGB, COPG2, ITPKC, MAML2, LRFN1, OSGIN1, TMEM25, NFAM1, NOP53, ABCC8, PTCRA, GRIA4,
CD14, ORC6, DDX11L5, GOLGA7B, ZNF587, UTP23, LATS1, SSC5D, PYCARD, ZNF415, GJB7, MAP3K9, FBXW10B, LOC442572, ADCK5, LMBR1L, ZNF793, KRTAP10-3, FBRS, HSD3B7, MTG2, OR10G3, SYNE2, ZDHHC11, RPL13A,
RTEL1, TMEM115, KCNA3, KRT31, STAG3L2, P2RX2, CLCN2, ZNF768, FOXD3, FANCC, CHMP3, SLC39A5, CIAO3, FCRL6, MROH1, MAT1A, EDC3, ACADVL, PHAF1, FBL, TGM1, LACTBL1, PYDC1, VRTN, PANK4,
EHMT1, ST8SIA5, ZNF574, ALKAL1, EZH2, ENO3, PPAN-P2RY11, CCDC71, PRPF3, ATPAF2, TMEM240, MTCL1, TUBA3C, RPS6KL1, RUNX1T1, POFUT1, ACBD6, DNMT1, MFAP3, GDPD5, FAM201B, PDIA2, RNPEP, PRDM7, LNX2,
SDC1, PLEKHO1, RRN3P3, SGF29, CLDN14, CABLES2, NEURL2, ZSCAN21, TMEM151B, RBMX, BMP1, CCDC85C, STEAP3, DHX8, CTC1, PDSS1, LRRC37B, CHMP6, STARD5, PCDHB18P, ACCS, TRIM11, SYNE4, NFIC, LOC253842,
GGT8P, FAM182B, AMIGO1, LOC728100, FCRL2, HINFP, GUCA2A, IPO9, DKFZP434F142, ZBED4, LRCH1, ELP6, ZNF79, ATXN7L1, MUTYH, MGAT4B, ACTRT2, CDHR2, KCNK3, CIC, ZNF789, SLC46A2, ZNF16, TYSND1, GSTM4,
JMJD7-PLA2G4B, DECR2, PRM1, MDGA1, CROCC, TRIM42, VNN2, RNF151, CATSPERQ, C11orf68, NLRX1, XRCC3, OIP5-AS1, PIGQ, CA4, AGXT, MIOS, MFSD6L, FZD10-AS1, MTNAP1, AGAP2-AS1, CHRD, ZNF202, CAMKK2, SCRIB,
NPIPA5, GTF3C4, KRTAP12-3, TPR, CLASRP, ZNF792, LRFN3, BRWD3, ZNF556, ZNF549, PLD5, LOC392145, KDM4D, SCAND2P, CNNM3, ZNF692

Gene set: VI, right, paravermis
